Organism: Candida parapsilosis CDC317
Source: Gene Ontology annotations
Aspect: biological process
Evidence codes: IEA electronic annotation

Genes annotated directly (1):
- CPAR2_104170 (uncharacterized protein): acts upstream of or within, IEA

Further genes annotated to more specific terms (1):
PHO113

GO term: thiamine biosynthetic process
The chemical reactions and pathways resulting in the formation of thiamine (vitamin B1), a water soluble vitamin present in fresh vegetables and meats, especially liver.
Identifier: GO:0009228
Synonyms: thiamin anabolism; thiamin biosynthetic process; thiamine biosynthesis; thiamine formation; thiamine synthesis; vitamin B1 biosynthesis
Parent terms: is a thiamine metabolic process; is a primary alcohol biosynthetic process; is a thiamine-containing compound biosynthetic process
Child terms with annotated genes: thiamine salvage (1)
